# 5'-(N(7)-methyl 5'-triphosphoguanosine)-[mRNA] diphosphatase activity

Organism: Nakaseomyces glabratus CBS 138
Source: Gene Ontology annotations
Aspect: molecular function
Evidence codes: IEA electronic annotation

Catalysis of the reaction: a 5'-end (N2,N2,N7-trimethyl 5'-triphosphoguanosine)-ribonucleoside in mRNA + H2O = a 5'-end diphospho-ribonucleoside in mRNA + 2 H+ + N7-methyl-GMP. Can also use (N7-methyl 5'-triphosphoguanosine)-ribonucleoside in mRNA as a substrate.

Genes annotated directly (2):
- CAGL0C03113g: enables, IEA
- CAGL0L04598g: enables, IEA

Identifier: GO:0140932
Synonyms: m(7)GpppN m(7)GMP phosphohydrolase activity; m(7)GpppX diphosphatase activity; m(7)GpppX pyrophosphatase activity
Parent terms: is a pyrophosphatase activity
